Transcription factor: ZNF835 (zinc finger protein 835)
Species: Homo sapiens
Database: ChEA3 tissue library, hematopoietic
Content: genes co-expressed with the factor in samples of this tissue

Co-expressed genes (300):
TCF23, DRAXIN, GGT6, MOGAT3, ZNF329, MYH7B, NPFFR1, AC110926.4, PDE4C, TYRO3, TSPAN10, MAS1, SULT2A1, HAMP, PLA2G4C, FRMPD1, CCDC27, HRG, LGI1, SSTR2, USHBP1, PRR27, SLC28A2, Z97634.3, ARHGEF4,
ELAPOR1, ZNF250, SLC7A14, YWHAQP5, STRA6, GLB1L3, DACT3, CHST6, XXBAC-BPGBPG34I8.1, ACOXL, TFAP4, SLC29A4, HAP1, RP11-432M8.19, DENND2A, GALR1, ADAM29, AS3MT, CA6, MYO15A, ZNF843, AC073065.3, RPS3AP26, RP11-346I3.2, BCLAF3,
RP11-680E19.1, SYNPO2L, KCNK3, MOBP, TRIM16L, CTD-2192J16.15, NICN1, EML1, SAMD5, ZNF969P, STMND1, TMEM130, ZNF674, C2orf92, MPPED2, CPT1C, FER1L4, CTC-543D15.1, RIMS2, TACC2, VSTM4, AC016712.1, SLC1A6, RPS3AP5, ZNF850,
HMGB1P39, AL354828.1, ZNF713, CFAP74, SCRG1, PRKN, P2RX5-TAX1BP3, SPATA21, ZNF382, FBXO27, CHRNB4, POPDC1, RP1-296G17.3, CCNB3P1, TTC16, PLPP2, FRMPD3, KCTD19, EEF1A1P19, RNF207, ZNF157, RPL7P9, RERG, SLC51A, SVOP,
MAPT, EEF1A1P11, RP11-58E21.1, RPS3AP6, ODAPH, SCN3B, RP11-2I17.1, PIGR, SHE, CTRC, GTF2IRD1, CA5A, RP11-69L16.5, KIR3DX1, AP4S1, PRSS27, PCDHB1, AKR1D1, IQANK1, FUT2, TRMT10B, SYNE4, SHH, IYD, GHR,
RP11-17E15.1, TSPY21P, RP11-529J17.5, IGHVII-62-1, AC005042.1, AC006499.9, AC007322.5, AC008622.1, AC008641.1, AC011380.1, AC012363.1, AC016734.1, AC018902.1, AC022210.1, AC026449.1, AC055866.1, AC069499.1, AC073130.2, AC091304.1, AC098784.1, AC104581.1, AC105009.1, AC126407.1, AL049872.1, AL138751.1,
AL158839.1, AL356135.1, AP001888.1, CR759815.1, CR847794.1, CT476828.15, CT476828.7, CT476828.8, CTD-2031P19.4, GU182354.5, GU182358.3, HCG19P, IGHD1-1, IGHD1-14, IGHD1-20, IGHD1-26, IGHD1-7, IGHD1OR15-1A, IGHD1OR15-1B, IGHD2-21, IGHD4-11, IGHD4-17, IGHD4-23, IGHD4-4, IGHD4OR15-4A,
IGHD4OR15-4B, IGHD5-12, IGHD5-18, IGHD5-24, IGHD5-5, IGHD5OR15-5A, IGHD5OR15-5B, IGHD6-13, IGHD6-19, IGHD6-25, IGHD6-6, IGHD7-27, IGHV1OR16-2, IGHVIII-22-2, KRT18P53, NMTRS-TGA3-1, RP1-66C13.2, RP11-145M9.2, RP11-157B13.10, RP11-23E10.5, RP11-324E6.8, RP11-395E19.5, RP11-432M8.4, RP11-435I10.6, RP11-467N20.8,
RP11-552E4.4, RP6-166C19.17, RP6-166C19.18, RP6-166C19.20, RP6-166C19.23, RPL41P5, TRBD1, TRDD1, TRDD2, TRDD3, TSPY16P, USP9YP22, USP9YP24, WI2-1043J20.1, GS1-388B5.8, FXYD6P3, RP11-627K11.5, AC087651.1, RP11-483E23.12, RP11-536P16.11, AC063956.1, AC063956.2, CH17-184J24.5, AC087499.8, SYP,
CTD-2057D4.2, RP11-507A3.1, CT47A6, RP13-177J6.1, RP13-177J6.2, TRAPPC2P9, RP11-105L10.1, RP5-1193P9.2, RP1-37N7.7, ELOCP13, CTD-2579N5.4, RP11-42I10.3, TSPY18P, TSPY19P, RP11-485B17.12, KRTAP9-11P, CYP3A137P, CTB-147N14.7, CH17-223I5.7, GU182354.3, DUX4L12, RP4-608O15.3, AC006335.10, RP11-1236K1.11, RP11-790L1.3,
AC010154.2, KRTAP5-14P, AL135842.1, RP11-492L8.1, AP000351.4, RP6-166C19.12, RP6-166C19.13, RP6-166C19.15, RP6-166C19.16, RP6-166C19.19, RP6-166C19.21, KSR1P1, RP11-568A7.1, PRAMEF28P, RP11-564H18.1, SLC25A1P2, REXO1L4P, RP11-153F5.2, RPS27AP14, RP1-202I21.3, RP11-932O9.3, AC009947.2, RP11-160K17.1, RGS9, NIPAL1,
RP5-1014O16.9, RP1-232L24.5, EEF1A1P6, ELOCP5, ELOCP4, GU182353.5, HCAR1, FRG2, RP11-657G5.2, RP11-1437A8.7, RP11-23E10.7, PLA2G12AP2, RP11-373F14.2, AC137527.2, RP11-167H9.1, RP5-901A4.5, GU182355.5, RP11-726G23.8, RP1-138A5.2, RP11-700E23.3, CTD-2194M22.1, AC073657.1, RP11-144A16.4, RP1-209B9.2, USP9YP8
